Classical Hodgkin's Lymphoma
Homo sapiens, Enrichr library DisGeNET

Set type: genes associated with a disease
Resource: https://www.disgenet.org

Genes (165):
IRF4, CD40, MAP3K14, ITK, MIR30D, CSF1R, REL, FSCN1, JUNB, SEC31A, IRF5, SKAP1, SOCS1, NOTCH1, IL13, DOK2, PAX5, SEPTIN9, LCK, FOXO1, HLA-DPB1, TP53, LGALS1, IGF1R, IFNG,
ICAM1, STAT5A, LIPC, HCG9, TXN, CD19, STAT5B, EBF1, TNFRSF8, STXBP2, RBM45, CD163, CCL17, STAT6, PIK3CD, ERAP1, MAML2, SEMA6A, CCL22, PTP4A2, IRAK1, CD44, POU2F2, CD58, DPP4,
MET, VEGFC, GNG7, ETFA, CIITA, IGH, CD99, DECR1, PRDM1, MST1R, DUSP1, CEBPD, AICDA, PML, RELB, IGL, RYBP, KLHDC8B, IL15, TNFRSF14, SOCS3, BCL6, FAS, NFKBIA, TRAF3,
JAK2, STAT1, SLC3A2, VEGFA, SLC12A9, SOAT1, CXCL9, TIE1, HERPUD1, MAPK1, ATF3, IL10, JUN, PARP1, GATA2, TNF, STAT3, RAPH1, MUC1, ATM, LDLR, B2M, BCL3, ARHGDIB, IL4,
PTPRC, TCOF1, CDKN1A, PDLIM7, SLC22A2, PCNA, FUT4, MICB, AMACR, TNFRSF17, CDKN2A, CD40LG, FHIT, CD274, SYK, TNFAIP3, KRT20, BCL11A, ARF1, GATA3, IL3RA, SNAP25, CYBB, ALK, TNFSF10,
IGK, IL6, PTPN1, CYLD, CD38, PDCD1, FOS, GRAP2, CCNE1, HLA-C, HGF, MS4A1, HLA-DRB1, HEY1, ID2, PRF1, SATB1, LPL, HLA-DRA, TNFRSF13C, MSC, CYSLTR1, JUND, FOSB, EPHB2,
HLA-A, IL2, SOD2, ATF5, ACSBG1, ZFHX3, MIR155, NFKB1, NCF1, MIR21, GAL, APOC3, COL11A2, UGT1A1, MDM2
